GO term: exon-exon junction subcomplex mago-y14
Species: Drosophila melanogaster
Database: Gene Ontology annotations
Description: Component of the core exon-exon-junction complex (EJC). Fairly conserved in eukaryotes; in Drosophila, consists of the Mago and Y14 (tsunagi) gene products. Important for coupling nuclear and cytoplasmic events in gene expression. Inhibits the ATPase activity of eIF4AIII (Q9VHS8) to ensure a stable association of the EJC core with the mRNA.
Identifier: GO:1990501
Synonyms: exon junction subcomplex MAGOH-Y14; MGN-RBM8A complex
Parent terms: is a exon-exon junction complex; is a ATPase inhibitor complex
Aspect: cellular component
Evidence codes: IBA biological aspect of ancestor

Genes annotated directly (1):
- mago (mago nashi): part of, IBA
